congenital myasthenic syndrome 22
Homo sapiens, Rat Genome Database disease ontology annotations

A congenital myasthenic syndrome characterized by neonatal hypotonia, neonatal feeding problems, and nasal dysarthria and that has material basis in homozygous or compound heterozygous mutation in the PREPL gene on chromosome 2p21.

Identifier: DOID:0080587
Synonyms: CMS22; PREPL DEFICIENCY
Parent terms: is a autosomal recessive disease; is a congenital myasthenic syndrome
Evidence codes: IAGP association of genotype and phenotype

Genes annotated directly (1):
- PREPL (prolyl endopeptidase like): IAGP from ClinVar; IAGP from OMIM; IAGP from ClinVar PMID:16199547; 4 more
